Organism: Drosophila melanogaster
Source: Alliance of Genome Resources curated wild-type expression

Genes expressed here (1):
- fz3 (frizzled 3): (embryonic stage 11, in situ reporter) PMID:10498678; (embryonic stage 12, RNA in situ) PMID:10498678; 2 more

Structure: proventriculus inclusive primordium
A(n) primordium that develops into some proventriculus intermediate layer primordium and some proventriculus inner layer primordium and some embryonic primordium of adult foregut precursor. It develops from some proventriculus anlage.
Identifier: FBbt:00018007
Parent terms: is a developing embryonic structure; is a primordium; is a anterior ectoderm derivative; part of early stomodeal invagination; part of foregut primordium
